Disease: Pancreatic carcinoma resectable
Species: Homo sapiens
Database: DisGeNET, all sources
UMLS: C0854778
Class: Neoplastic Process

Score below 0.1, mostly text-mined (35):
TP53 SMAD4 ACR ALB ATM BCL2 CD47 CHEK1 CCR7 CRP DPYD EGF GLI1 MDM2 MET MRC1 MUC4 ORM1 RECQL SPARC TBX3 TNF ZNF35 ZNF154 PIWIL1
ABCG2 CHEK2 IKZF3 SMUG1 MZB1 PIWIL2 IL17RB MIR21 MIR940 MIR3679
